negative regulation of toll-like receptor 3 signaling pathway
Bos taurus, Gene Ontology annotations

Any process that stops, prevents, or reduces the frequency, rate, or extent of toll-like receptor 3 signaling pathway.

Identifier: GO:0034140
Synonyms: negative regulation of TLR3 signaling pathway; negative regulation of toll-like receptor 3 signalling pathway
Parent terms: is a regulation of toll-like receptor 3 signaling pathway; is a negative regulation of cytoplasmic pattern recognition receptor signaling pathway
Regulates: negatively regulates toll-like receptor 3 signaling pathway
Aspect: biological process
Evidence codes: IEA electronic annotation

Genes annotated directly (2):
- F2RL1 (F2R like trypsin receptor 1): involved in, IEA
- TNFAIP3 (TNF alpha induced protein 3): involved in, IEA
